Organism: Homo sapiens
Source: GenCC gene-disease validity submissions

Genes (1):
- FTCD (formimidoyltransferase cyclodeaminase): moderate (autosomal recessive, Ambry Genetics); strong (autosomal recessive, Labcorp Genetics (formerly Invitae)) PMID:229100 PMID:12815595; moderate (autosomal recessive, Laboratory for Molecular Medicine); supportive (autosomal recessive, Orphanet) PMID:12815595; 2 more

Disease: formiminoglutamic aciduria
Identifier: MONDO:0009240
